Organism: Homo sapiens
Source: miEAA, miRTarBase mature

microRNAs (14):
hsa-miR-320a-3p hsa-miR-339-5p hsa-miR-10a-5p hsa-miR-6081 hsa-miR-1912-3p hsa-miR-362-3p hsa-miR-211-3p hsa-miR-711 hsa-miR-939-5p hsa-miR-1343-5p hsa-miR-6510-5p hsa-miR-1295b-5p hsa-let-7c-5p hsa-miR-335-5p

microRNA set: USF2
